Phenotype: abnormal skin exfoliation
Species: Mus musculus
Database: Mouse Genome Informatics, Mammalian Phenotype annotations of single-gene genotypes
Description: anomaly in the process of detachment and shedding of superficial cells of a skin epithelium
Identifier: MP:0009473
Parent terms: is a abnormal skin physiology; is a abnormal cell exfoliation

Genes whose perturbation gives this phenotype (2):
- exf (exfoliative): exf/exf PMID:131843
- Plec (plectin): Plec<tm7.1Gwi>/Plec<tm7.1Gwi> PMID:22144912; Plec<tm7.1Gwi>/Plec<+> PMID:22144912
